Organism: Bos taurus
Source: Gene Ontology annotations
Aspect: molecular function
Evidence codes: IBA biological aspect of ancestor; ISS sequence or structural similarity

Genes annotated directly (1):
- OPRM1: enables, IBA; ISS

GO term: morphine receptor activity
Combining with morphine (17-methyl-7,8-didehydro-4,5alpha-epoxymorphinan-3,6alpha-diol), and transmitting the signal across the membrane by activating an associated G-protein.
Identifier: GO:0038047
Parent terms: is a G protein-coupled opioid receptor activity
